Set: Endothelial Dysfunction
Species: Homo sapiens
Database: Harmonizome dataset DisGeNET Gene-Phenotype Associations
Link: https://www.disgenet.org/browser/0/1/0/C0856169
Set type: phenotype
Association: gene-phenotype associations curated from genetic association studies
Measurement: genetic association by data aggregation from genome-wide association and other genetic association studies

Genes (665):
KRIT1, PTPRU, ING2, GLP1R, HLA-DRB1, MZB1, SLC16A3, APOH, F3, LPAR3, INS, LRRK2, STAT1, HDAC2, RAPGEF3, ZYX, JTB, CYP2C19, ZEB2, VEGFA, PSG1, CLIC1, CH25H, GATA5, NOS3,
SLC11A2, HNF1A, AKT2, PAH, CA10, SYT1, ANGPTL2, HMGB1, NCOA1, REG1A, PIK3CB, DDIT3, ARL15, CD14, NINJ1, FSD1, SLMAP, EDN1, S100A1, CXCL16, UCP2, SUMO2, CAV1, PLG, SLC52A1,
LDLR, AOC3, PANX1, AKT1, LOX, SLPI, SELE, MMP2, PTGS2, NKX2-5, FN3K, DUOX1, ACAN, OXER1, FCGR2B, CEACAM1, MBL2, FLT1, SERPINE1, CRMP1, TET2, PSMB5, MMP9, CRK, HAMP,
ATIC, F2RL1, SH3PXD2A, IL22, CHST3, SLC7A1, FGF21, WNT3A, CXCL12, SLC2A9, APOC3, C1QTNF6, DUOX2, RABGEF1, RNF213, CAMKMT, GDF15, PF4, CMKLR1, SLC2A1, ARHGAP9, JAG1, PIN1, G6PD, MAPK9,
FGB, CYP4F3, WNK1, NOS1, C1QTNF9, NOS2, FSD1L, VWF, CD163, XK, SAA4, ELAVL1, SHBG, PROC, PPARD, MON2, CCHCR1, HP, MSTN, MDM2, TRPM2, RIPK1, SOD2, STON1-GTF2A1L, RARRES2,
MRGPRX3, AQP1, GORASP1, BCL2, RAC1, TOR2A, TNFSF11, ENPP2, ADIPOQ, RAP1A, CASP3, APPL1, CPD, FLNA, MC1R, SOAT1, KDR, TGM2, KHDRBS1, CTNNB1, STAP2, ASCC1, BDNF, ESR1, SLC2A6,
IGF1, PRKAB1, THBS1, SSTR4, COASY, TRPV4, TXNIP, ITGB2, TRPC5, EDNRB, OGT, IKBKB, ADAM10, SOD1, SIRT1, PTGS1, IL1A, CDH5, CD68, NR1I2, SPHK1, LEP, MRGPRX4, ADM2, SERPINF1,
CETP, PRMT1, ANG, TRIB3, NLRP1, ZGLP1, SELENOP, HDAC6, AGTR1, VPS51, ST3GAL4, TIPE1, MAOB, PER2, HIF1A, MASP1, IFNG, ACTR3, NOTCH3, BECN1, CHMP2B, PPIF, NPY, NOX4, CPT1B,
TRIM21, HGF, RETN, RBM45, LGR6, GJB6, EXTL3, ABCG1, CXCL6, CALM3, MEF2A, POMC, GCK, CXCR6, PSG7, SLC16A4, TRAF6, PTX3, MAPK3, AGT, APOM, SLC6A2, PPID, AKR1B1, CAMKK2,
ANPEP, CTH, LGALS3, NFKB1, SLC6A6, GNB3, IL21, ATF6, IL33, HTR1E, APLN, SRF, SKP2, DPP4, MFN2, NPPB, TLR4, SCAF11, TBX1, DCTN4, BACE2, IL15, PDCD5, TAF1, PFN1,
ROS1, GRAP2, BPIFB4, DHFR, INPPL1, CRP, GRK2, AKAP12, TP53, XDH, AHSA1, RPS6KA1, C1QBP, TGFBR1, FN1, PLAAT4, ATP1A1, KDM5B, CD40, PRKCA, IL6, SGMS2, TP63, MCU, EIF4G2,
SEMA7A, COL1A1, CX3CR1, TLR2, ARHGEF7, GCH1, IFNA1, DECR1, PON1, APC, ATN1, NUBP1, ITGAX, ABO, S1PR2, FASN, CASP9, SDC4, SLC38A3, SPRR2A, ADAMTS5, INSR, ANXA5, CRISP2, SQSTM1,
VLDLR, SFRP5, PPARG, SELP, DDAH1, F2RL2, P2RX4, PGF, THPO, NLRP3, IL10, MGP, NR4A1, BMP4, CD8A, TBXA2R, ICAM1, JCAD, MCAM, NOX1, NT5E, MAPK7, RELA, PPIG, PCSK9,
KNG1, PLA2G2A, ATR, MAPK1, GEMIN2, RBP7, GH1, BPIFA2, OR10A4, ADIPOR1, NANOS3, GRP, IL18, CXCL8, CD36, ARG2, TRPC3, ATM, RENBP, PSG8, MOK, HK2, SELENOS, VCAM1, CTSS,
PLAU, NHERF2, MAOA, SMPD1, ESM1, P2RY1, CYBA, HSP90AA1, SELENBP1, MTNR1B, PHB2, PLAT, PKD1, CYP2J2, GPX1, RPS6KB1, ALOX15, APRT, PDGFB, AHCY, PARP1, ADORA1, P2RX5, CSF2, STK11,
XBP1, TNFRSF12A, BGLAP, DCD, NUCB2, SLC5A2, THBD, KERA, ORAI1, MT-CO2, ADIPOR2, GTF2A1L, PLA2G7, LPAR2, TGFB1, P2RX1, LMNA, ADAMTS8, CYBB, MTOR, CAT, PLK1, LCN2, NTN1, VIM,
COLEC12, ITGAM, GLA, ADAMTS13, KLF4, ABCC1, TAC1, FZD4, LOC102724560, POLDIP2, ANO1, SELL, SGK1, CD38, CALM2, CALM1, ZEB1, CLDN5, METRNL, REN, PSME4, ATG7, CAD, ABCA1, PITX3,
ICOSLG, ETS1, TNFSF10, GLO1, STAT4, PRKCB, APOA1, AGER, CAMK2D, HAVCR1, MTHFR, SEMA6A, DDAH2, TNF, VDR, ACE, SCD, BACE1, DMRT1, MAP3K5, BMS1, TTN, TNFRSF11B, CYP4A11, HSPA5,
SPZ1, BEAN1, TAT, SESN2, PRRT2, S100B, MFAP1, ACP3, BRS3, HPSE, ACACA, FGF2, CRH, CD34, PTEN, CASP1, TRPC6, IAPP, ROCK1, ACKR3, LAMC2, PROCR, GCLC, PRTN3, DYNC1H1,
EIF2AK2, GEM, ENHO, RXFP1, WNT5A, EGFR, ACE2, NFE2L2, BAX, ELN, FGF23, APOA5, GATA2, SLC9A1, MAPK14, TFPI, CHD7, PTPN1, CHI3L1, ARID4B, SERPINA5, PDE5A, SENP1, SGSM3, PLA2G10,
GDF11, GTF2H1, ALB, RAPGEF5, F10, SUV39H1, GABPA, FGF13, TERF2IP, PRKAA2, PSG2, CCR7, EGF, STOX1, CD6, HOXD13, PRSS55, CXCL10, FBN2, DNASE1, ACVRL1, CCR5, IGFBP3, RLN2, F11R,
PRKG1, SELPLG, STON1, SIRT3, PECAM1, DNMT1, NIF3L1, UTRN, P2RX7, YAP1, MAPK8, P2RX3, SLC33A1, ZNF609, SDC1, GAS6, GOLGA6A, PIK3CD, GCG, DCTN3, LIPA, ATF3, NFATC3, CLIC4, IRS1,
CCN3, BRCA1, KLF15, SERPINB2, DENR, NUP62, DAPK2, GP1BA, APP, FOXO1, ANGPT2, EHMT1, TERT, CD40LG, SIRT6, SOD3, PEAR1, PTPN22, TRAF3IP2, OLR1, GNLY, P2RX6, KL, LPA, PIK3CG,
GRHL3, IL1B, SERPING1, TXN, GPRC6A, CCR1, SLC38A6, APOE, ESR2, P2RX2, HCRT, BRD4, GATA4, SPRED1, ATP7A, CCL2, ENPP1, UTS2, RNF19A, MRGPRX1, PGR, PRKAA1, EDNRA, LUM, SLC25A3,
FDPS, NAT1, PTGES, CFH, CHP1, CLU, HMOX1, NOG, PTH, OGG1, GPR42, SERPINC1, IRF1, CBS, MT-CO1, RCBTB1, NOX5, MSN, NR3C2, ARG1, SFRP4, P2RY12, IFNA13, PNPLA2, PARD3,
SCUBE1, FES, SRC, ADA, CAPN1, HTRA4, GRN, GPR151, AIMP2, P2RY2, PPARGC1A, ADRA1A, SMG1, ADCYAP1, PXN, ENG, ADRA2B, KLF2, SPP1, AFM, SYNM, CLTRN, CNBP, PIK3CA, PRL,
MFGE8, VASP, ICOS, TNFRSF25, CCL5, PXDN, PTPA, IL17A, MPO, NPPC, SREBF2, KIR3DL1, DNM1L, ROCK2, BMPR2
